Organism: Homo sapiens
Source: miEAA, GO Annotations indirect mature

microRNAs (92):
hsa-let-7f-5p, hsa-miR-100-5p, hsa-miR-106b-5p, hsa-miR-124-3p, hsa-miR-1250-3p, hsa-miR-1252-5p, hsa-miR-1255b-2-3p, hsa-miR-1277-5p, hsa-miR-128-3p, hsa-miR-1283, hsa-miR-1305, hsa-miR-1321, hsa-miR-135a-3p, hsa-miR-155-5p, hsa-miR-17-5p, hsa-miR-181a-5p, hsa-miR-181b-5p, hsa-miR-181c-5p, hsa-miR-181d-5p, hsa-miR-185-5p, hsa-miR-18a-5p, hsa-miR-190a-3p, hsa-miR-192-5p, hsa-miR-194-3p, hsa-miR-208a-5p,
hsa-miR-208b-5p, hsa-miR-20a-5p, hsa-miR-20b-3p, hsa-miR-20b-5p, hsa-miR-215-5p, hsa-miR-223-5p, hsa-miR-27a-3p, hsa-miR-297, hsa-miR-3074-3p, hsa-miR-30a-3p, hsa-miR-30d-3p, hsa-miR-30e-3p, hsa-miR-3134, hsa-miR-3162-5p, hsa-miR-323b-5p, hsa-miR-335-3p, hsa-miR-335-5p, hsa-miR-34a-5p, hsa-miR-3614-5p, hsa-miR-3924, hsa-miR-3928-3p, hsa-miR-410-5p, hsa-miR-4275, hsa-miR-4276, hsa-miR-4306,
hsa-miR-4325, hsa-miR-4434, hsa-miR-4516, hsa-miR-4519, hsa-miR-4531, hsa-miR-4534, hsa-miR-4644, hsa-miR-4662a-3p, hsa-miR-4690-5p, hsa-miR-4703-3p, hsa-miR-4739, hsa-miR-4756-5p, hsa-miR-4793-3p, hsa-miR-494-5p, hsa-miR-497-5p, hsa-miR-5000-5p, hsa-miR-5011-5p, hsa-miR-511-3p, hsa-miR-5190, hsa-miR-5192, hsa-miR-519d-3p, hsa-miR-561-5p, hsa-miR-567, hsa-miR-5703, hsa-miR-574-5p,
hsa-miR-582-3p, hsa-miR-6716-5p, hsa-miR-6760-5p, hsa-miR-6770-5p, hsa-miR-6816-3p, hsa-miR-6830-5p, hsa-miR-6867-5p, hsa-miR-711, hsa-miR-802, hsa-miR-8060, hsa-miR-8070, hsa-miR-8075, hsa-miR-8082, hsa-miR-873-5p, hsa-miR-890, hsa-miR-92a-3p, hsa-miR-93-5p

microRNA set: hormone metabolic process (GO:0042445)
